Organism: Homo sapiens
Source: DISEASES (Jensen lab), knowledge channel; confidence from 1 to 5

Genes annotated directly (6):
- XRCC6 (X-ray repair cross complementing 6): confidence 4, UniProtKB-KW
- XRCC5 (X-ray repair cross complementing 5): confidence 4, UniProtKB-KW
- TLR7 (toll like receptor 7): confidence 4, UniProtKB-KW
- TTR (transthyretin): confidence 3, AmyCo
- SAA2 (serum amyloid A2): confidence 3, AmyCo | confidence 4, AmyCo
- SAA1 (serum amyloid A1): confidence 3, AmyCo | confidence 4, AmyCo

Genes annotated directly: confidence 5, MedlinePlus (85):
AIRE ANKRD55 ATP2C1 BANK1 BTNL2 CARD14 CARD9 CCL2 CCN6 CD247 CLEC16A CRP CYP27B1 DNASE1 DNASE1L3 ERAP1 ERAP2 ERBB3 FAS FLG HLA-A HLA-B HLA-C HLA-DMB HLA-DPB1
HLA-DQA1 HLA-DQA2 HLA-DQB1 HLA-DQB2 HLA-DRA HLA-DRB1 HLA-DRB5 HLA-G HSPA1B ICOS IFNG IKZF4 IL12B IL13 IL16 IL17A IL1A IL1B IL1R1 IL1R2 IL1RN IL2 IL23R IL27 IL2RA
IL2RB IL4 IL6 IL6R KLRK1 LACC1 LTA MICA MIF MTHFR NCF2 NLRP1 NOS3 NOTCH4 PDCD1 PRDX5 PTGER4 PTPN2 PTPN22 RAET1L RIPK1 RUNX1 SLC11A1 STAT3 STX17
TLR1 TNF TNFAIP3 TRAF1 TRAF3IP2 TSBP1 TYK2 UBE2L3 ULBP3 ZFP36L1

Genes annotated directly: confidence 5, MedlinePlus | confidence 4, UniProtKB-KW (13):
C4A, C4B, CR2, CTLA4, FCGR2B, IRF5, ITGAM, LTK, RASGRP1, STAT4, TLR5, TNFSF4, TREX1

Further genes annotated to more specific terms (14):
HTR2A, MCF2L, DOT1L, ASTN2, ADRB2, ALDH1A2, COMT, GDF5, BLK, TAAR1, SLC6A4, COL11A1, OTULIN, NCOA3

Term: autoimmune disease of musculoskeletal system
An autoimmune disease that is the abnormal functioning of the immune system that causes your immune system to produce antibodies or T cells against cells and/or tissues in the musculoskeletal system.
Identifier: DOID:0060032
Parent terms: is a musculoskeletal system disease; is a autoimmune disease
Child terms with annotated genes: autoimmune disease of skin and connective tissue (52); polymyositis (1); rheumatic disease (48); ankylosing spondylitis (17); lupus erythematosus (27)
